# Biacetyl

Organism: Homo sapiens
Source: Probes & Drugs

Targets (5):
- CHRM1 (cholinergic receptor muscarinic 1): biochemical pActivity 7.6
- NFO: biochemical pActivity 5.35
- TSHR (thyroid stimulating hormone receptor): biochemical pActivity 4.95
- IMPA1 (inositol monophosphatase 1): biochemical pActivity 8.0
- THPO (thrombopoietin): biochemical pActivity 5.0
